Disease: Rothmund-Thomson syndrome type 3
Species: Homo sapiens
Database: GenCC gene-disease validity submissions
Identifier: MONDO:0014347

Genes (1):
- CRIPT (CXXC repeat containing interactor of PDZ3 domain): moderate (autosomal recessive, Ambry Genetics); strong (autosomal recessive, Labcorp Genetics (formerly Invitae)) PMID:24389050 PMID:27250922; strong (autosomal recessive, G2P) PMID:24389050 PMID:27250922; supportive (autosomal recessive, Orphanet) PMID:24389050
